# lamellipodium assembly

Organism: Dictyostelium discoideum
Source: Gene Ontology annotations
Aspect: biological process
Evidence codes: IBA biological aspect of ancestor; IMP mutant phenotype

Formation of a lamellipodium, a thin sheetlike extension of the surface of a migrating cell.

Genes annotated directly (2):
- abpC (actin binding protein): acts upstream of or within, IMP PMID:7876307
- DDB_G0279449 (villin headpiece domain-containing protein): involved in, IBA

Identifier: GO:0030032
Synonyms: lamellipodium biosynthesis; lamellipodium formation
Parent terms: is a lamellipodium organization; is a plasma membrane bounded cell projection assembly
